Organism: Homo sapiens
Source: Enrichr library Rare Diseases AutoRIF Gene Lists
Set type: genes associated with a disease
Resource: https://amp.pharm.mssm.edu/geneshot/

Genes (10):
- ACADVL (acyl-CoA dehydrogenase very long chain)
- TAT (tyrosine aminotransferase)
- C6 (complement C6)
- C7 (complement C7)
- LCT (lactase)
- RPE (ribulose-5-phosphate-3-epimerase)
- HADHB (hydroxyacyl-CoA dehydrogenase trifunctional multienzyme complex subunit beta)
- ACADM (acyl-CoA dehydrogenase medium chain)
- TG (thyroglobulin)
- FAS (Fas cell surface death receptor)

Gene list: Medium-chain 3-ketoacyl-coa thiolase deficiency
